Conventional dendritic cell 2(cDC2), Skin
Homo sapiens, CellMarker 2.0

Papers: Dermal Condensate Niche Fate Specification Occurs Prior to Formation and Is Placode Progenitor Dependent. Developmental cell 2019 (PMID 30595537) | Immunopathogenesis of hidradenitis suppurativa and response to anti-TNF-α therapy. JCI insight 2020 (PMID 32841223) | Second-Strand Synthesis-Based Massively Parallel scRNA-Seq Reveals Cellular States and Molecular Features of Human Inflammatory Skin Pathologies. Immunity 2020 (PMID 33053333)
Tissue: Skin
Condition: normal

Marker genes (7):
- CD1B (CD1b molecule): experiment (PMID 33053333)
- CD1C (CD1c molecule): experiment (PMID 32841223)
- CD1E (CD1e molecule): experiment (PMID 33053333)
- CXCR4 (C-X-C motif chemokine receptor 4): experiment (PMID 30595537)
- IRF4 (interferon regulatory factor 4): experiment (PMID 33053333)
- SLCO5A1 (solute carrier organic anion transporter family member 5A1): experiment (PMID 33053333)
- SOCS2 (suppressor of cytokine signaling 2): experiment (PMID 33053333)
